Organism: Mus musculus
Source: miEAA, GO Annotations indirect mature

microRNAs (18):
mmu-miR-1187, mmu-miR-1198-5p, mmu-miR-297a-5p, mmu-miR-297b-5p, mmu-miR-297c-5p, mmu-miR-344d-3p, mmu-miR-344e-3p, mmu-miR-410-3p, mmu-miR-466a-5p, mmu-miR-466d-5p, mmu-miR-466e-5p, mmu-miR-466i-5p, mmu-miR-466k, mmu-miR-466l-5p, mmu-miR-466p-5p, mmu-miR-511-3p, mmu-miR-539-5p, mmu-miR-706

microRNA set: positive regulation of monocyte aggregation (GO:1900625)
